# signal transduction through il1r

Organism: Homo sapiens
Source: Harmonizome dataset Biocarta Pathways
Set type: pathway
Association: protein-pathway associations from curated pathways
Measurement: association by literature curation

Genes (36):
- MYD88 (MYD88 innate immune signal transduction adaptor)
- IL6 (interleukin 6)
- IL1R1 (interleukin 1 receptor type 1)
- CHUK (component of inhibitor of nuclear factor kappa B kinase complex)
- IL1B (interleukin 1 beta)
- RELA (RELA proto-oncogene, NF-kB subunit)
- IRAK2 (interleukin 1 receptor associated kinase 2)
- MAP3K7 (mitogen-activated protein kinase kinase kinase 7)
- TGFB1 (transforming growth factor beta 1)
- TNF (tumor necrosis factor)
- ECSIT (ECSIT signaling integrator)
- JUN (Jun proto-oncogene, AP-1 transcription factor subunit)
- MAP2K6 (mitogen-activated protein kinase kinase 6)
- TRAF6 (TNF receptor associated factor 6)
- IFNB1 (interferon beta 1)
- IL1RN (interleukin 1 receptor antagonist)
- FOS (Fos proto-oncogene, AP-1 transcription factor subunit)
- IFNA1 (interferon alpha 1)
- IRAK1 (interleukin 1 receptor associated kinase 1)
- TGFB3 (transforming growth factor beta 3)
- IKBKB (inhibitor of nuclear factor kappa B kinase subunit beta)
- IKBKG (inhibitor of nuclear factor kappa B kinase regulatory subunit gamma)
- TAB2 (TGF-beta activated kinase 1 (MAP3K7) binding protein 2)
- TOLLIP (toll interacting protein)
- MAPK8 (mitogen-activated protein kinase 8)
- TAB1 (TGF-beta activated kinase 1 (MAP3K7) binding protein 1)
- MAP3K1 (mitogen-activated protein kinase kinase kinase 1)
- TGFB2 (transforming growth factor beta 2)
- PEBP1 (phosphatidylethanolamine binding protein 1)
- IL1RAP (interleukin 1 receptor accessory protein)
- MAPK14 (mitogen-activated protein kinase 14)
- NFKBIA (NFKB inhibitor alpha)
- IRAK3 (interleukin 1 receptor associated kinase 3)
- MAP2K3 (mitogen-activated protein kinase kinase 3)
- IL1A (interleukin 1 alpha)
- MAP4K4 (mitogen-activated protein kinase kinase kinase kinase 4)

Link: http://cgap.nci.nih.gov/Pathways/BioCarta/h_il1rPathway
